Organism: Homo sapiens
Source: Alliance of Genome Resources disease annotations
Evidence codes: IAGP association of genotype and phenotype; IEA electronic annotation

Associated genes (2):
- MFN1 (mitofusin 1): implicated via orthology, IEA based on Marf (Dme)
- MFN2 (mitofusin 2): implicated, IAGP | implicated via orthology, IEA based on FZO1 (Sce), Marf (Dme), Mfn2 (Mmu)

Disease: Charcot-Marie-Tooth disease type 2A2A
A Charcot-Marie-Tooth disease type 2 that has material basis in heterozygous mutation in the MFN2 gene on chromosome 1p36.22.
Identifier: DOID:0110155
Synonyms: autosomal dominant axonal Charcot-Marie-Tooth disease type 2A2; autosomal dominant axonal Charcot-Marie-Tooth disease, type 2A2A; CMT2A2A
Parent terms: is a autosomal dominant disease; is a Charcot-Marie-Tooth Disease Type 2A2
